# ubiquitin activating enzyme binding

Organism: Drosophila melanogaster
Source: Gene Ontology annotations
Aspect: molecular function
Evidence codes: IPI physical interaction

Binding to a ubiquitin activating enzyme, any of the E1 proteins.

Genes annotated directly (3):
- Uba2 (Ubiquitin-like activating enzyme 2): enables, IPI with Aos1 PMID:11884525
- Aos1 (Activator of SUMO 1): enables, IPI with Uba2 PMID:11884525
- lwr (lesswright): enables, IPI with Aos1 PMID:11884525

Identifier: GO:0033134
Parent terms: is a small protein activating enzyme binding
